# Periodontal Inflammation

Organism: Homo sapiens
Source: Harmonizome dataset DisGeNET Gene-Disease Associations
Set type: disease
Association: gene-disease associations curated from genetic association studies
Measurement: genetic association by data aggregation from genome-wide association and other genetic association studies

Genes (75):
- SFRP5 (secreted frizzled related protein 5)
- MPO (myeloperoxidase)
- MYD88 (MYD88 innate immune signal transduction adaptor)
- UNC5B (unc-5 netrin receptor B)
- NR1I2 (nuclear receptor subfamily 1 group I member 2)
- MMP12 (matrix metallopeptidase 12)
- AQP3 (aquaporin 3 (Gill blood group))
- TLR4 (toll like receptor 4)
- EDN1 (endothelin 1)
- WNT5A (Wnt family member 5A)
- S100A8 (S100 calcium binding protein A8)
- NTN1 (netrin 1)
- MMP1 (matrix metallopeptidase 1)
- IL37 (interleukin 37)
- DUOX2 (dual oxidase 2)
- VSX1 (visual system homeobox 1)
- JAK1 (Janus kinase 1)
- TLR9 (toll like receptor 9)
- RNASE3 (ribonuclease A family member 3)
- IL34 (interleukin 34)
- SMAD6 (SMAD family member 6)
- ASPN (asporin)
- CSF3 (colony stimulating factor 3)
- TNF (tumor necrosis factor)
- IL1B (interleukin 1 beta)
- IL1RN (interleukin 1 receptor antagonist)
- HMGB1 (high mobility group box 1)
- F2R (coagulation factor II thrombin receptor)
- ALPP (alkaline phosphatase, placental)
- FOXO1 (forkhead box O1)
- ATP6V0C (ATPase H+ transporting V0 subunit c)
- CASP1 (caspase 1)
- GAD2 (glutamate decarboxylase 2)
- IL17A (interleukin 17A)
- TIMP1 (TIMP metallopeptidase inhibitor 1)
- MMP9 (matrix metallopeptidase 9)
- TLR2 (toll like receptor 2)
- DUOX1 (dual oxidase 1)
- CTSS (cathepsin S)
- MBL2 (mannose binding lectin 2)
- CD40 (CD40 molecule)
- BHLHE40 (basic helix-loop-helix family member e40)
- MMP8 (matrix metallopeptidase 8)
- AGO2 (argonaute RISC catalytic component 2)
- CD40LG (CD40 ligand)
- VCAM1 (vascular cell adhesion molecule 1)
- TNFSF11 (TNF superfamily member 11)
- HPD (4-hydroxyphenylpyruvate dioxygenase)
- SLC52A2 (solute carrier family 52 member 2)
- CYP27B1 (cytochrome P450 family 27 subfamily B member 1)
- CSF1 (colony stimulating factor 1)
- SOAT1 (sterol O-acyltransferase 1)
- CAMP (cathelicidin antimicrobial peptide)
- NAMPT (nicotinamide phosphoribosyltransferase)
- GCFC2 (GC-rich sequence DNA-binding factor 2)
- EGFR (epidermal growth factor receptor)
- IL6 (interleukin 6)
- STAT1 (signal transducer and activator of transcription 1)
- IL10 (interleukin 10)
- F2RL1 (F2R like trypsin receptor 1)
- AIM2 (absent in melanoma 2)
- S100B (S100 calcium binding protein B)
- CALCA (calcitonin related polypeptide alpha)
- MMP3 (matrix metallopeptidase 3)
- S100A1 (S100 calcium binding protein A1)
- GHSR (growth hormone secretagogue receptor)
- FGF2 (fibroblast growth factor 2)
- TREM1 (triggering receptor expressed on myeloid cells 1)
- CXCL8 (C-X-C motif chemokine ligand 8)
- SLC52A1 (solute carrier family 52 member 1)
- CCN6 (cellular communication network factor 6)
- ITGB6 (integrin subunit beta 6)
- PTPN2 (protein tyrosine phosphatase non-receptor type 2)
- ARPP21 (cAMP regulated phosphoprotein 21)
- CNR1 (cannabinoid receptor 1)

Link: https://www.disgenet.org/browser/0/1/0/C3495798
